# Bone neoplasms

Organism: Homo sapiens
Source: DisGeNET, all sources
Class: Neoplastic Process

Score 0.3 or more (8):
MMP9 MMP2 PLAU PLOD2 PTGS2 TGFBR2 NCOA3 BAP1

Score below 0.1, mostly text-mined (143):
EWSR1, EGFR, IDH2, TNFRSF11B, PTHLH, TNFRSF11A, RUNX2, ERBB2, ESR1, EXT1, FOS, IL6, MDM2, TNFSF11, USP6, BGLAP, CTLA4, FOSB, GNAS, HIF1A, HLA-DOA, IDH1, MET, MMP12, SDC2,
SPARC, SS18, TBX1, TP53, VIM, HPGDS, ANBC, ACP5, ACTB, AKT1, ALPP, ANXA3, ARR3, ATHS, BMP2, BTF3P11, CASR, CAV1, RUNX1, RUNX3, CDH13, CDK4, CDKN2A, LYST, COL1A1,
KLF6, CRP, CSK, CCN2, CTNNB1, CTSB, CTSK, CTSL, CXADR, CYP1A1, ACE, ATN1, ERBB3, ERCC2, ERG, EXT2, FASN, FGF1, FGF9, FHL2, FLI1, FOLH1, FUS, GDF2, GH1,
GHRH, GSTM1, HRAS, ICAM1, IL1B, CXCR2, IL11RA, CD99, NFATC2, NME1, NOTCH1, SERPINF1, ABCB1, POU5F1, PRKAR1A, PTH, RPS6KA3, TSPAN31, SLPI, SMARCB1, SPG7, SPP1, SSX2, SYT1, HNF1A,
TCF7, TGM2, TMPRSS2, VDR, YY1, CXCR4, FGF23, ABCC3, TNFSF10, KLF4, NR1I3, TRIM13, PDPN, KHDRBS1, CCL27, PEG10, SMUG1, QPCT, ADGRA2, ATRNL1, PDLIM3, GDE1, NANS, BTG4, BCOR,
NAT10, ACKR3, PDXP, BIRC7, ASRGL1, PDGFD, PPP1R2C, KCNIP4, MUC16, CHDM, PTRH1, EBF3, MIR145, MIR199A1, MIR199A2, CXADRP1, SSX2B, HULC

UMLS: C0005967
